Gene list: PMC7397849-supp Gad.338681.120 Supplemental Table S3.xlsx-S3N Peaks YAP1FAM118B TEAD4-Unnamed 11 TEAD4
Species: Homo sapiens
Database: Enrichr library Rummagene transcription factors
Study: PMC7397849
Set type: gene sets mined from supplementary tables of open-access papers
Resource: https://rummagene.com/

Genes (1221):
IFIT2, TIMCC, ARHGEF28, PDE4DIP, EGFR, RIPOR2, ZNF716, UAP1, ZSWIM6, KCNS1, GRIA1, THRB, RUNX1, EDN2, DIO2, MACC1, IGFBP3, CHRNA1, ST3GAL1, TPTE, SPP2, ASB3, SKAP1, VIT, ZNF703,
ANKRD55, CAPN13, TRIM64, MAPRE2, IGF2BP2, PRICKLE2, PDGFB, PLEKHA2, DAGLB, ADAMTS14, IGFL4, CTAGE1, STK32A, ADGRG6, CFAP95, LHFPL1, JADE1, NTRK2, ADAMTSL4, PPL, MRPS23, MAP4K4, OSBPL9, PLXNA2, ZBTB5,
GRIP2, TRIM33, MYOM3, NDST1, FAHD2A, RP9, ERVFRD-1, IGFBP1, UBE3D, OSTF1, PRKCE, SMYD2, ITPR2, LAMA4, EPS15L1, CYTH3, RGMB, P2RX7, DST, CAPZA2, KRT81, FAT1, BMAL2, PTHLH, CDH13,
NGF, TTC32, EPHA2, CCN2, ZNF728, ZFAND5, STPG4, WWC1, NAV2, ARHGAP31, TRIM51G, GATA3, NT5E, INSYN2B, CMIP, CORO1C, VGLL4, MAST2, CRPPA, SOX9, TM4SF4, IGFL3, CTLA4, DDAH1, ALPK2,
TGFBR2, BCL2L1, PIM1, TMC1, PSG8, KIF13B, KCNE4, CAMK2G, FAM133A, CDH2, LBH, ANO4, HIVEP3, DEFB115, IRF2BP2, MYL12B, GAP43, TMOD3, GTF2IRD1, CLEC3B, KRT23, CEACAM1, CLPTM1L, TRIO, MTCL1,
DGKD, AFAP1, ITGB2, SCHIP1, ATXN7L1, PRSS23, AHR, THBS1, RMDN2, DNAJC1, TNS4, TRIB2, DCDC2, ABHD4, PDP1, KSR1, TTC7A, RND3, NKIRAS1, ABHD12, ZNF507, ANK1, CFAP20DC, TRIM37, FAM50B,
MMADHC, LYZL2, XPO6, XPA, ST8SIA6, TNS3, TCF7L2, SLC44A1, IQCJ-SCHIP1, RRAS, GALNT17, SORBS2, ZNF516, TMEM45B, ITGB6, SPATA46, MEAK7, LRRC69, KCNJ18, RPL26, RIPOR3, SPINT2, S100A10, CTAGE6, XIRP2,
SLFN12L, TM4SF1, VPS53, FLNB, ALDH1A1, THSD4, CHN1, SCGB1A1, DPYSL2, PRKAG2, LRMDA, IRF1, SLC35F6, COL4A2, CCND1, MED30, MN1, NDUFA12, SHISA9, HTR1D, DERA, TANC1, CAV2, SMAD3, POU3F2,
ATF3, MMP7, SMNDC1, BNIP3L, RIC1, KCTD4, CORO7, IQGAP1, MTX3, KLHL5, PLAU, RPRD1B, FOXN3, PPFIBP1, TIAM2, ERBIN, CLIP2, DNAH5, TRIM43, SH3TC2, RBBP8, VPS28, UACA, SEMA3A, PRR5L,
CCDC71L, TLE4, ZNF595, SYNDIG1, SLFN12, TBC1D23, SERTAD2, UQCC1, IRX3, LEPROT, LTBP2, WWC2, NRXN3, SHB, MKKS, PRICKLE1, USP39, RFK, KLF7, LRRC75A, TENM4, DLX2, FOLR2, RHOBTB3, SCAF11,
SPAAR, EPDR1, SORBS3, POSTN, FTSJ1, LRRC4C, ZNF726, MOCS3, CTAGE9, TRIM51, GRK3, SPATA31D1, PARD6B, CSNK1G3, CTNNBIP1, ART4, ZNF462, L3HYPDH, ZNF488, NR3C1, NFIB, BET1, RBMS3, CA10, MYH9,
SPRY3, MOK, RYR3, FRMD5, MICALL1, FCHO2, FAM110A, NCAM1, NTN4, TMPRSS5, KIAA1958, ABHD5, PHLDB2, PCDH18, TFAP2C, FAM13C, MIA2, RYBP, GSDMC, RNF216, COL6A3, NUBPL, IRS4, C1D, RPE,
HHAT, OSBP2, CPM, ZP3, CREB1, KLF6, SPEN, TPCN2, COG7, CRHBP, AKAP6, CABCOCO1, ORMDL3, B3GLCT, ADORA3, RAD18, TXN2, BMP7, HLA-DRB4, CGN, ACVR2A, ADAMTS18, STAB2, TANGO6, CXCL5,
GGH, BCAR3, MYF6, HIVEP2, CALML3, STK4, SEC22B, PARD3, VOPP1, ASAP1, TK2, HSF2BP, NTM, PRAG1, SEMA3B, MYOF, HDGFL1, IL18, P3H2, EIF2AK1, ARID3B, SMAD7, STON2, KCNH7, ANKRD28,
KCNJ12, LAMB1, CTTNBP2NL, GNG12, POU5F1B, RASAL2, TENM3, FOXE1, LATS2, GALNT15, HECW2, SERPINE1, ARHGAP17, TMX3, CCL13, AFF3, TCF4, CUBN, PTPRC, CPA1, AKAP13, LMNTD1, MYPN, MB21D2, CTAG1A,
TMEM174, CDCA7, PTRH2, SUSD2, CUL4B, QTMAN, SLC25A18, TNP1, FRMD3, KCNJ2, TGM5, USP12, SATB2, ZBTB38, NKX6-3, HLA-DRB1, MRPL33, ACTBL2, CENPN, HERC3, BMAL1, ANKRD33B, SDC4, WDFY2, CDH7,
STAT5A, ECE1, DENND3, SNU13, PTCD2, ZNF438, CD28, CUX1, VXN, MBL2, ABCC3, CXCL6, PCBP3, PTPN14, PTK2, TRNP1, CTNNA3, SNTN, NFATC2, ELF3, THAP2, FBLN1, NR3C2, ABCA4, SLX9,
FAM8A1, TNFAIP3, SPTBN5, HEG1, PRIM2, ABCC4, SLAIN2, KCNJ16, SNX18, PALMD, CLSTN1, SLC2A3, TRIM43B, STAC, CLDN1, FHAD1, DCLK1, USP48, PSG4, SFRP4, GPR75-ASB3, DOCK10, GLS, KIAA1549L, HEXB,
TMEM158, PFDN1, SYT1, ALDH8A1, FOXL1, TSPAN2, KCNJ6, SMOC2, MAPK8, CTAGE4, SLC8A1, NNMT, BIRC3, CTAG1B, FTO, USP10, LSM6, CBR4, SUPT7L, TLN2, TMEM52B, PLXNC1, CRISPLD2, SH3RF2, AKIP1,
EGLN3, MIMS1, SGMS2, NRG3, MYL12A, BCAS1, LLPH, PLOD2, CDC42EP3, HDAC9, SNTB1, FGF13, SBF2, KCNQ5, USP25, UQCRH, GALNT7, SLC38A4, ZNF366, CAV1, ENTPD4, EPAS1, ACTN4, MPRIP, FASLG,
SPDL1, GJA1, ZNF718, PSG6, LIPA, TXNRD2, WNT2B, PARD3B, PHLPP1, HAS2, TMCO4, RARA, CSNK1A1, SYNPO, TGM2, CYP24A1, LYRM1, ADAM12, FOXC1, PDLIM2, CCDC81, ADTRP, TRIM55, EPN2, GADL1,
MACF1, UBR4, CTSL, BDH1, BBS10, KRT86, TMEM170B, NF1, PSMB2, ITGB8, APH1B, GLIPR2, ANKRD13A, STC1, CDH5, LPP, ZNF582, SULT1C4, COLGALT2, PDE9A, CD44, FKBP1A, MTHFD2L, C1QTNF7, ETS1,
TMTC3, ENAH, NOG, ZNF469, ARHGAP29, SLC1A4, FSCN1, RRAS2, PIEZO2, BIRC2, TNFSF8, CALM2, ARHGEF26, IL7R, CHD6, SH3BP5L, TRIM49D1, GALNT2, NPAS3, SLC6A20, SEC14L1, CDCP1, STK31, PIK3CG, RUNX2,
IQGAP2, ZNF365, AOPEP, SP3, AMOTL2, ATP23, SUCLG2, HIPK2, DCP2, BANP, EFHC1, VMP1, SLC25A51, FRMD4A, RANBP3L, PLEKHG1, UTRN, LHFPL6, LIMD1, FZD2, ADAM9, SH3RF1, CDA, WIPF2, FKBP1C,
VANGL1, DACT1, ABCB11, SYNPO2, ABLIM1, DUSP5, DYNC1H1, ATXN1, CCL2, FEZ2, PAX8, PDZK1P1, TRAK1, RASSF10, TRIM64B, PHACTR1, BHLHE41, SLC7A14, AMOT, GASK1B, PICALM, CREBBP, CDK15, CDK1, AZIN1,
CAMK2D, APBB2, PDCD1LG2, SULF1, SPRY4, SLC25A52, INTS14, DCLK3, TRIM25, SHISAL1, ZNF90, PRUNE2, ABCC12, ACKR3, CAVIN1, GPD2, MTMR3, SIPA1L2, KCNIP1, CDKN3, PPP1R3B, SCIN, LHX2, MMP20, NAA20,
CRIM1, PDLIM1, FGF2, BTF3, SHROOM3, CEACAM6, MAP2, IGSF23, TRIM64C, LRTM1, TSPAN8, ANXA3, SLC2A14, GPN1, ATP6V0A1, CDH1, CCDC85C, NMRAL1, CAVIN2, RNF145, CCN5, WFS1, ZNF708, TNC, DCBLD2,
NDFIP1, NEDD9, SPATA9, RIN2, EVA1A, BACH1, GREM1, SVIL, DNAJB6, TENT5A, ZFP64, ELFN2, PITRM1, AVL9, RERE, RASSF6, DPF3, SEMA3D, FAT3, TMEM212, PIGC, SNX19, ABL2, HMCN1, RFPL4B,
SNTG1, CTIF, RUNX1T1, ASB5, KLF5, MAP3K14, FAT4, CNTN1, ST3GAL5, ETAA1, IRS2, ATXN10, PDGFRB, TCEA1, AKR1E2, PRKCH, MAGEB6, AKT3, KIF6, ADAMTS6, HDAC2, NABP1, HECTD1, GNA12, CAP2,
SPTAN1, RIMKLB, DNAJC6, ANGPT2, MOGAT1, SH3BP4, WFDC3, STK10, VGLL3, F2RL1, MAGEB1, BCKDHB, CDR2, SLC22A23, HOXB1, ATF1, CLMN, TRIM49D2, SAE1, DACH1, SYNC, SLC7A5, ERGIC1, PSG1, S100G,
SEPTIN11, CRADD, SDC2, IFIT3, PON1, FOXO3, NF2, NMBR, SEMA3C, GPR87, AMIGO2, CEACAM21, PPP1R12A, CRYAA, SOCS3, NRDC, VSTM2L, DUSP14, PREX1, CUEDC1, PSG3, ITSN1, NOL10, GADD45A, LAYN,
PMAIP1, FBXO28, KIF13A, CEACAM5, RAPGEF4, UQCRHL, SERTAD4, STMP1, GADD45B, ADAMTSL3, KANK4, AGK, LETM2, CLIP4, DENND2B, COL27A1, LYST, CLASP1, ADAM10, MCC, USP40, TRIM49, FBXO32, ST3GAL4, IKZF2,
RGS12, KCNH1, CPED1, UNC5CL, PLET1, AVPR1A, CTAGE8, TECPR1, THADA, SIAH3, TBX18, EHD4, METTL15P1, LRRC8D, GAB4, BMPR1B, GDF6, CCN6, SLC2A12, PADI2, FAM133B, CDK6, BBS12, INPP4B, RHOBTB1,
RBFOX2, ANKRD1, DNM3, TMEFF2, SKP2, PTDSS1, COX7A1, CTSV, CDHR3, TMEM217, MMP10, RAB11FIP1, MEF2C, FGFR3, KLHL38, PNMA2, BST1, ZBTB20, RPEL1, FIGN, LRSAM1, PAPPA, TNFSF4, NXNL2, PRR16,
KRT80, GRB14, SULF2, MLLT3, TRIM49B, EMP1, ASPHD2, DCAF5, GDNF, PAG1, PTTG1IP, NEDD4L, SMAD6, CEP112, RPL26L1, NEURL1, SGK1, NMNAT2, ABI3BP, EED, MRPS25, CCBE1, VCL, NIBAN2, F3,
SLC16A12, NUAK1, EPHA3, FSTL5, CDIN1, JPH2, FST, TOM1L2, NRIP1, FILIP1L, SERP2, PPP1R3C, DUSP1, FHIP2A, TSEN15, NKX2-6, DTWD1, PXDC1, MICAL3, STAT4, FAM114A2, ARB2A, LEPR, MRTFA, ZFP36L1,
RTKN2, MB, RANGAP1, GRAMD2B, FAHD2B, LIMA1, POU5F1, RAD51B, ANKRD10, SLC1A3, DOCK5, STARD13, PEX14, HSPG2, ARL4C, LIPC, NDUFV2, CRH, MYL2, AREG, RPS14, OSER1, CCDC80, SLC44A3, STK32B,
JMJD4, COPS8, FRMPD4, ME3, SGO1, DAP, QPCT, ZNF608, PPARGC1A, JCAD, TP63, AGAP1, SMS, STXBP6, CEP63, FEM1C, ANK3, ITGB1, CDV3, PALLD, SCNN1B, DAAM1, SULT1C3, MYO1E, SRFBP1,
UPP1, WWTR1, CC2D2A, TXK, KCNA4, DPH6, SEMA7A, MCFD2, RAD23B, LAPTM4A, CCN1, PTBP2, PSAT1, SMURF2, MKLN1, LIMS1, KRT8, LRRFIP2, CEMIP2, PTPN1, C2CD3, UMODL1, ATP10D, TXNRD1, ZBTB18,
ARID5B, TCIM, B4GALT1, DOCK2, PTX3, PALM2AKAP2, FRYL, ZNF732, TUFT1, ZFP36L2, KANK1, HLA-DRB5, KCMF1, BTBD9, LOX, KCNU1, RPL22L1, UBAP2, SLC20A2, PLD5, SLITRK6, HMGA2, VWF, RAB30, PSG9,
ABTB2, SLC25A37, PML, LPCAT2, PMFBP1, SLIT3, CPA5, MID1, TBC1D22A, PCSK5, ROPN1L, ANXA5, RGS4, IGFL2, ANXA2P2, EBNA1BP2, CPA4, MICAL2, EXT1, PHF20, GALNT5, GARRE1, CD9, OTUD3, PREP,
BLK, KIAA1755, NSMAF, PFKP, BCL10, BABAM2, TMEM178A, FHL2, PRSS38, CCL8, MALT1, PINK1, ATP8B1, TPTE2, UBL3, DCTD, SH2D4A, TSC22D2, MTHFD1L, SRGAP2, LGALSL, TMEM270, GPR37L1, ALOX5AP, DDX47,
TMEM217B, GNAL, SFRP1, LIF, FOXI1, CEACAM7, TRIM49C, DRD2, AZIN2, NENF, FOLR3, TEX2, EFNA5, GLIS3, MAEA, PLK2, AGPS, SSH1, CD34, VAV3, PPP4R1, TRIM56, RAPGEF1, GIT2, NOTCH2,
PADI1, MCTS2, DDHD1, TRDMT1, CITED2, NSFL1C, PRMT8, RPS6KA3, FMN1, EPG5, ARID1A, ZNF117, DKK3, PGRMC2, WDR75, SSUH2, DKK1, PLEKHG6, RUSC2, HS3ST3A1, PIP4K2A, SRBD1, SLC45A1, MAGEB6B, METTL15,
LYZL1, DTNA, SPRY2, RIMS1, PDGFC, TMEM87B, PSD3, HCN2, TRAM2, KRT7, JAG1, SSR3, TMCC1, CASS4, MAP2K6, FRMD6, ADAMTS15, NAV3, PDZK1, TNRC6A, FGF1, SLC38A2, TRIM45, MAGEB4, CD36,
ADORA2B, EDN1, INSIG2, JARID2, EN1, CADM1, MAGEB2, NUDT12, LACTB, ITGB5, MAMDC2, RHOJ, PRDM1, RAP1A, TPM1, UBE2E1, GSG1, DIAPH3, AHNAK, ZNF474, RARB, AKAP12, ASAP2, LHCGR, COL4A1,
LYPLAL1, FANK1, CLDN23, GAD1, TBC1D14, CTPS1, ITGBL1, PMS1, ADRB2, SAMD4A, CLDN16, ABHD2, CBX7, PSAP, LRATD2, MSRB3, VIM, CCL11, ATOX1, ACP7, POU4F3, HPS4, TLR4, HLA-DRB3, KRT18,
TLE1, HYI, TARBP1, ATP2B4, FAM180A, ADAMTSL1, BMP4, MYO16, RNF11, RNF181, ITGAV, ANXA2, HTR2A, GAB2, DDX52, RNF185, PBRM1, PLEKHG5, ZNF490, UBASH3B, LIPH, KCNMA1, TNFSF18, SLC26A7, TRIM77,
ESD, CTNNAL1, IFFO2, PSG7, ZG16B, BEAN1, TENM2, SUGCT, NRP1, NXN, MBNL2, GOLGA4, CTAGE15, CDH4, FGGY, STOML1, MARCKS, DLG1, TSPAN9, ERRFI1, MED15
